# NKX2-6 (NK2 homeobox 6)

Organism: Homo sapiens
Source: ChEA3 tissue library, pancreas
Content: genes co-expressed with the factor in samples of this tissue

Co-expressed genes (300):
FOXR2, LCE2A, KLF17P2, OR51B4, TTC39CP1, DRP2, RP11-167P23.4, RP11-166J5.1, OR2M4, MAGEA11, TERT, RP11-345F18.1, MAGEA12, NAA11, VENTXP2, RP11-697E23.1, OFD1P5Y, PPP4R3C, CSAG1, RP11-560A7.1, AC126365.1, FGF5, SMIM43, SP3P, NLRP10,
MAGEC2, HAND2, MRPL45P1, AP000705.6, GREM1, CD33, SSX8P, RP11-218E15.1, SSX1, GLIS1, TECTB, ZP3RP, AC087499.5, SOHLH2, SMIM21, OR51B5, WNT5A, HBE1, RP11-274M17.1, NID2, OR2T33, KCNK2, CTD-2533K21.3, RBMY2QP, PTGER2,
FAM228A, CDH9, RBMY1E, CSAG4, RP11-344N17.15, CIAO2AP2, ADAMTSL1, PCDH18, OR51AB1P, GS1-69O6.1, SIGLEC18P, TIMP4, HHIP, NAA16, ITGA10, BCHE, OR2M2, RP11-844P9.2, LYPD8, MME, CTD-2533K21.2, RP11-100G15.7, RP11-388K12.3, TRAM2, GPAM,
DPPA2, SERPINE1, OR2T32P, CCBE1, FRMD6, RP1-152L7.5, SLC6A15, LOXL3, PAGE3, PRR16, OR51B8P, IGFBP4, GRID2, AC073621.2, SIGLEC22P, CYP3A7, RP11-299H22.3, GABRB1, MAGEB6, IL23R, COPZ2, DSEL, SRPX, GPR176, PES1P1,
CHRDL1, KRT18P54, TBX3, RPS6P2, OR10Y1P, CLEC3B, OR2M1P, PCOLCE, MAGEC1, TWIST1, CPED1, ZNF804A, TGFBI, CLEC11A, HSPB6, NCAM2, RP11-22C8.1, CLDN11, NRK, PTGFR, INSYN2B, CTD-2108O9.4, SEPTIN11, GAGE12F, GAGE12G,
RPL22L1, FTSJ3, RP11-673E1.3, RPS24P1, PCDHGA11, FAM86GP, CNTNAP1, PRKCA, OR2M3, GAGE2A, MAGEC3, CITED2, VGLL2, RP11-313I2.10, PTN, ARMC9, IFNB1, CDH13, FAT4, DOK1, RP11-475C16.1, ACSM5, RP11-341G5.2, MSANTD2P1, CSPG4P13,
RP11-25D10.2, ACTP1, OR7E12P, AP006294.2, TARS2P1, LACTB, ZBED1P1, SNAI2, GDF5, SCN2A, NR2F2, CCN4, MORF4L1P6, CSPG4, KLHL38, ITGA4, PTGS1, TNPO1P2, RPL3P12, SRSF1P1, LOXL1, FRMD4A, CTIF, TPT1P2, SSX6P,
COX7BP1, FAH, LDHBP2, LGALS1, ATOH8, RP11-540B6.3, TBX2, CTB-47B8.5, FN1, RP11-3B12.4, EEF1A1P26, CDK15, OR51B2, RPS26P5, THSD7B, C10orf90, AC073310.4, WI2-2118C23.2, MAGEA3, TMTC1, TRIM60P13, FLVCR2, STEAP3, MTND4P28, TIMP2,
VGLL3, PLP1, SLC43A3, LAYN, GAPDHP55, MASP1, LPAR1, GLIPR1, ANKRD35, RP11-346J10.3, COL8A1, HDGFP1, GAPDHP66, RP3-334F4.2, DDR2, EHD2, SYDE1, FOXC2, EIF3KP3, RP11-167P23.2, PAMR1, CHML, RP1-101K10.4, ENSAP2, WNT5B,
ITGA11, RP11-288C17.1, TRBV12-4, GAGE13, EEF1A1P32, MKRN6P, CHRM2, CTD-2545G14.7, ACTBP12, TBX18, PNPLA3, RP11-299H22.4, RP11-467I20.3, GAPDHP23, RP11-331F4.1, ZFHX4, ABLIM3, RP11-742D12.1, DUX4L50, RP11-534L6.3, RP11-193H5.2, MAGEA1, AC087650.1, WNK4, SLC29A3,
IFFO1, EPHA5, TPT1P8, RUNX2, TCF21, HNRNPA3P4, STAC, CES1P1, TSLP, ACTG1P4, BCLAF1P1, IGKV1OR-2, RP11-259P15.3, RP3-406C18.2, GAPDHP58, RP11-40G16.1, CDH18, NACAP8, EEF1A1P34, ACTG1P23, TRPV2, CRTAP, OR7E53P, RPL37P4, BNC2,
GAGE2E, CCNYL2, OXTR, MAGEA2B, TTPAL, TCP10L2, TBC1D2, OR52D1, CAVIN1, HNRNPA3P3, MT1HL1, HNRNPA1P56, SUGCT, EBLN1, HIC1, SH3BP4, CLEC14A, RPS6P12, TWIST2, NDST4, TRGV6, CTD-2063L20.1, MYOCD, RPS6P16, GAPDHP28
